microRNA set: GO0030175 filopodium
Species: Rattus norvegicus
Database: miEAA, miRWalk GO mature

microRNAs (2):
- rno-miR-128-3p
- rno-miR-146a-5p
